Organism: Homo sapiens
Source: ENCORI (starBase), predicted sites supported by Argonaute CLIP-seq

Targets (1215):
AAK1 AAMP ABCG1 ABHD2 ABI2 ABL1 ABL2 ABLIM1 ABLIM3 AC021087.5 AC104452.1 AC124312.1 AC132217.2 AC244197.3 ACBD5 ACSL1 ACSL3 ACTR1A ACVR1B ADAM19 ADARB1 ADCY1 ADCY6 ADCYAP1R1 ADGRA2
ADGRE5 ADGRL1 ADISSP ADM2 ADRB1 ADSS2 AEN AFF4 AGAP2 AGAP3 AGFG1 AGO1 AGPAT3 AGRN AGTPBP1 AHCYL1 AHNAK2 AIF1L AJUBA AK2 AKT2 AKT3 AL139011.2 AL157935.2 AL358472.7
ALAD ALKBH5 ALX4 AMBRA1 AMD1 AMMECR1L AMT ANGPTL4 ANKFY1 ANKLE2 ANKRD11 ANKRD12 ANKRD52 ANP32E AP001931.2 AP1S1 AP2A1 APH1A APLP2 APMAP AR ARAP1 ARB2A AREL1 ARF3
ARF6 ARFRP1 ARHGAP12 ARHGAP17 ARHGAP32 ARHGAP35 ARHGAP5 ARHGDIA ARHGDIB ARHGEF1 ARHGEF12 ARHGEF2 ARIH2 ARK2C ARL1 ARL8A ARPC1A ARPC4 ARPC5 ARPC5L ARRDC3 ASB1 ASB7 ASH1L ASPNAT
ATAD3A ATF3 ATL3 ATN1 ATP11A ATP11C ATP1A2 ATP2B1 ATP2B4 ATP6AP2 ATP6V0E1 ATP8B2 ATXN1 ATXN1L ATXN2L ATXN7L1 ATXN7L3 AXIN2 AZIN1 B3GAT1 B4GALT1 B4GALT3 B4GALT5 B4GAT1 BABAM1
BACE1 BAG4 BAHD1 BBC3 BBX BCCIP BCL2L11 BCL2L2-PABPN1 BCL9 BCOR BHLHE40 BICRA BIRC5 BLMH BLTP3A BMF BMPR2 BNIP2 BPNT2 BRD10 BRD3 BRWD3 BSN BST2 BTG1
BTG2 BZW1 BZW2 C19orf47 C1orf115 C1orf174 C1QTNF6 C2CD2L C5orf24 CA11 CACNG3 CACNG8 CALCRL CALD1 CALM2 CALM3 CALU CAMK2A CAMKK2 CAMSAP1 CANT1 CAPN15 CAPZA2 CARHSP1 CARM1
CASP2 CAVIN1 CBFB CBL CBX6 CBX7 CCBE1 CCDC186 CCM2 CCN1 CCND1 CCND2 CCND3 CCNG2 CCS CD2AP CD47 CD59 CD83 CD93 CD99L2 CDC123 CDC25A CDC37L1 CDC42BPA
CDC42EP1 CDC50A CDH2 CDH5 CDK14 CDK5R1 CDK5R2 CDKN1A CDKN1C CDON CEBPA CELF2 CELSR3 CEMIP2 CEP97 CERS2 CGN CHAC1 CHD3 CHP1 CHRAC1 CHST3 CHUK CIZ1 CLCN3
CLDN11 CLK4 CLTA CMTM4 CNIH2 CNTN2 CNTNAP2 COL1A1 COL6A3 COMTD1 COPS7B COX19 CPSF2 CPSF4 CPSF7 CPTP CREB1 CREB3L2 CREG1 CRIM1 CRY2 CSNK2A1 CSRNP2 CSRP1 CSTF2T
CTDSP1 CTDSP2 CTDSPL CTNNA1 CTNNBIP1 CTNND1 CUL7 CXXC1 CYB5R3 CYLD CYTH3 DBNL DCAF16 DCAF7 DCAF8 DCLRE1B DCTN5 DCUN1D4 DDHD2 DDIT4 DDN DDX17 DDX21 DDX3X DDX6
DEF8 DENND11 DENND4B DGKZ DHCR24 DIAPH1 DLG2 DLST DNAJA2 DNAJB1 DNAJB14 DNAJC10 DNAJC11 DNAJC9 DNPH1 DPP7 DPY19L1 DR1 DSTYK DVL1 DYNC1LI2 DYRK1B E2F4 EBP EEF2
EEIG1 EFNA4 EFNB1 EGFL7 EGLN3 EGR1 EID1 EIF1AD EIF1AX EIF3J EIF4A1 EIF4A3 EIF4B EIF4EBP2 EIF4H EIF5 EIF5B ELK1 ELK4 ELOA ELOVL2 ENAH ENC1 ENDOD1 ENO2
ENSA ENTPD4 ENTR1 EP300 EP400 EPHB4 EPN2 ERBIN ERRFI1 ESM1 ESR1 ESRRA ETF1 EVC EXOC8 EZH2 FADS1 FADS2 FADS3 FAF2 FAIM2 FAM199X FAM219A FAM219B FAM43A
FAM47E-STBD1 FAM53C FAM8A1 FAM91A1 FBXL16 FBXL18 FBXL19 FBXO10 FBXO28 FBXO31 FBXO32 FBXO41 FBXW2 FCHSD2 FERMT2 FGFBP3 FGFR3 FHL2 FKBP10 FKBP1A FKBP5 FKBP8 FKTN FLNA FN3KRP
FNBP1 FOSL2 FOXJ3 FOXK1 FOXN2 FOXRED2 FXYD5 FYRD1 FZD1 FZD5 G3BP2 GAA GABPA GABRA4 GABRG1 GALNT10 GALNT2 GAS1 GDF11 GET4 GFER GFOD1 GGA2 GID4 GID8
GIPC1 GJA1 GJC1 GLB1 GLCCI1 GLE1 GLI3 GLIPR2 GLO1 GLYR1 GNA12 GNAL GNAQ GNB1 GNL3L GNPDA1 GOLGA3 GOLGB1 GOLM1 GOLM2 GOPC GORASP1 GOSR1 GOSR2 GPATCH8
GPNMB GPR107 GPRC5B GPX1 GPX3 GRAMD2B GRB2 GRIA3 GRINA GSE1 GSTM3 GTF3C4 GTPBP10 GXYLT1 GYS1 H1-0 HABP4 HAGHL HAPSTR1 HAUS7 HCFC1 HDAC3 HDAC4 HECA HELLS
HES7 HIC2 HIF1AN HIPK2 HIRIP3 HMG20B HMGCS1 HMOX1 HNF4A HNRNPA0 HNRNPH2 HNRNPU HNRNPUL2 HOXB2 HOXC11 HOXC4 HOXC6 HP1BP3 HSP90B1 HYCC2 HYOU1 ID4 IDS IER2 IER5
IER5L IFFO2 IGF2 IGF2BP1 IGF2BP3 IGF2R IGFBP5 IKBIP IKBKB IL1R1 ILF3 ILK INO80 INPPL1 INSIG1 IPO7 IPPK IQSEC1 IRGQ IRS2 ITGA3 ITGB1 ITGB3 ITM2C ITPRIPL2
JARID2 JMY JRK JUN KAT2A KAT6A KCNIP2 KCTD12 KCTD20 KDELR2 KDM2A KHDRBS1 KIAA0232 KIAA1191 KIAA1549 KIAA1549L KIF1A KIF1B KIF3B KIF5B KIF5C KLC2 KLF16 KLF4 KLF7
KLF9 KLHL2 KMT2A KPNA6 KPNB1 KRAS LACC1 LAMC1 LAMP1 LAPTM5 LARP1 LASP1 LCLAT1 LCMT2 LDLRAD3 LGALSL LHFPL2 LIFR LIMCH1 LIMD1 LIN28B LMAN1 LMBR1L LMNA LMNB1
LMNB2 LONP2 LONRF2 LPCAT1 LPGAT1 LPIN2 LRATD2 LRIG2 LRPPRC LRRC58 LRRC59 LRRC8A LSM12 LUZP1 LY6E MADD MAF MAGI1 MAML1 MAP1A MAP2K1 MAP2K3 MAP2K7 MAP3K11 MAP3K12
MAP3K2 MAP4 MAPK14 MAPK1IP1L MAPK8 MAPK8IP2 MAPKAP1 MAPKAPK2 MAPRE2 MAT2A MAZ MBD3 MBNL1 MBNL3 MBP MBTPS1 MCRS1 MCU MDK MEAK7 MECP2 MED13 MED26 MEF2D MEGF8
MEX3A MFAP3L MFGE8 MFHAS1 MFN2 MGLL MGME1 MIB1 MICALL1 MIDEAS MIDN MINK1 MIS12 MKRN2 MMAB MMP16 MORF4L1 MOSMO MOV10 MPST MPZL1 MRPL20 MRPL49 MRPS27 MRTFB
MRTO4 MSI1 MSI2 MTCL2 MTHFSD MTMR3 MTURN MTX3 MYADM MYD88 MYO1C MYPOP NAA30 NACC2 NAP1L1 NAT14 NAV1 NCOA3 NCOA5 NDEL1 NDRG4 NDST1 NDUFA13 NDUFS1 NECAP1
NECTIN1 NEDD4L NEDD9 NEGR1 NEXMIF NF2 NFE2L1 NFIX NHLRC3 NIBAN2 NIPA1 NISCH NKTR NKX3-1 NLGN2 NME1 NMNAT2 NOP9 NOTCH1 NOTCH2 NPTXR NR1H2 NR2F1 NRN1 NRSN2
NSD1 NSD2 NSG2 NT5C2 NUCKS1 NUDCD3 NUDT16 NUDT21 NUMBL NUP188 NXF1 OAZ2 OGFOD2 OLFML2A OPA1 OPTN ORMDL3 OTUD3 OTUD7B OTULIN OTULINL OXSR1 P2RY4 PABPN1 PAFAH1B2
PAG1 PALM2AKAP2 PALS1 PAN3 PANK3 PATL1 PATZ1 PBRM1 PBX1 PCBD1 PCDH19 PCNP PDCD4 PDCD6 PDCD6IP PDE3B PDGFB PDP2 PDPK1 PDRG1 PDZD8 PEAK1 PEBP1 PEG10 PFDN5
PGM1 PGP PGRMC1 PHF12 PHF13 PHF19 PHF21A PHLPP2 PHYHIP PI4K2B PICALM PIEZO1 PIK3IP1 PIK3R1 PIP5K1C PITPNA PITPNB PITPNM2 PKDCC PLA2G15 PLAGL2 PLAT PLAU PLD3 PLEKHA2
PLEKHA6 PLEKHA8 PLEKHG4 PLEKHH3 PLK2 PLP2 PLXNA1 PLXNA2 PLXND1 PMP2 PNKD PNPLA2 PODXL POFUT1 POFUT3 POLQ POLR3H PON2 POU3F2 PPARA PPARG PPARGC1B PPIF PPM1F PPM1G
PPP1R12C PPP1R16A PPP2R1B PPP2R5C PPP6R1 PREPL PRKAA2 PRKAB1 PRKACA PRKCA PRKCD PRKCE PRMT6 PRNP PROSER3 PRP4K PRPSAP1 PRR14L PRRC1 PRRG1 PRRT2 PSD4 PSIP1 PSKH1 PSMD10
PSME3 PSME4 PSMG3 PSMG4 PTBP2 PTDSS1 PTEN PTGFRN PTGR3 PTP4A2 PTPN1 PTPRF PURB PVR PXDC1 PXK QKI RAB11FIP3 RAB11FIP5 RAB13 RAB15 RAB22A RAB5B RAB6A RAB8A
RAB8B RABAC1 RABEP1 RAD21 RAD23B RAI14 RANBP2 RAP1GAP2 RAP2A RAPGEF2 RAPGEF5 RASD1 RASSF2 RBAK RBM12B RBM14 RBM33 RBMS2 RC3H1 RCAN1 RCC1L RCN1 RCOR3 REEP4 REEP5
RELL1 RERE RETSAT REXO1 RFFL RFK RFTN1 RFX5 RHOB RHOBTB3 RHOU RICTOR RIMS3 RIT1 RMND5A RNF125 RNF144B RNF157 RNF213 RNF44 RNFT2 RNMT RO60 RP2 RPL15
RPL22 RPS16 RPS6KB1 RRP1 RRP15 RRP7A RTF1 RTL6 RTN3 RUNX1 RYR2 S100B SACK1G SAE1 SAMD4B SAP18 SAR1A SAT2 SCAMP3 SCCPDH SCD SCN2A SCRN1 SCRT2 SDC1
SEC22C SEC24A SEC61A1 SECISBP2L SELENON SEMA4C SENP1 SENP2 SENP3-EIF4A1 SEPTIN11 SEPTIN2 SERPINH1 SESN2 SESN3 SF3B1 SFN SFXN4 SGPL1 SH3BP4 SH3BP5 SH3BP5L SH3GL2 SH3GLB2 SH3PXD2A SHMT2
SIGMAR1 SIK1 SIK2 SIN3B SIPA1L2 SIRAL2 SIRPA SKP2 SLC12A9 SLC16A1 SLC16A14 SLC16A6 SLC19A1 SLC1A4 SLC20A1 SLC25A22 SLC25A25 SLC25A37 SLC25A39 SLC29A3 SLC30A1 SLC31A1 SLC36A1 SLC37A3 SLC38A1
SLC39A1 SLC39A9 SLC41A1 SLC44A2 SLC46A1 SLC4A2 SLC5A3 SLC5A6 SLC6A6 SLC7A1 SLC7A2 SLC7A6 SLC9A1 SLC9A6 SLMAP SMAD3 SMAD7 SMARCD2 SMCHD1 SMCO4 SMG5 SMG7 SMG9 SMOC1 SMYD1
SND1 SNN SNRK SNRPN SNTA1 SNURF SNX27 SNX3 SNX33 SNX8 SNX9 SORBS1 SOWAHC SOX11 SOX2 SOX4 SOX9 SP1 SPATA2 SPATA2L SPIN1 SPINT2 SPPL3 SREK1 SRF
SRP19 SRRM2 SRRM4 SRSF6 SSH1 SSH3 ST13 ST3GAL1 ST3GAL5 ST6GALNAC6 STAT3 STBD1 STC2 STEAP3 STEEP1 STK11 STK35 STK39 STK40 STOM STX1A STX3 STX6 SUCO SULT4A1
SUN1 SUZ12 SV2A SYNJ1 SYNPO SYS1 SYVN1 SZRD1 TACC1 TADA2B TAF5L TAGLN2 TAMALIN TANC2 TBC1D13 TBC1D5 TBCEL TBL1X TBX3 TCAF1 TCEAL4 TCF12 TCF4 TCIM TENT4A
TENT4B TENT5A TET1 TEX19 TFRC TGFBI TGFBR1 TGIF2 TGOLN2 THY1 TIMP3 TK1 TLR4 TM7SF3 TMA16 TMED10 TMED7 TMEM106C TMEM109 TMEM115 TMEM121B TMEM123 TMEM144 TMEM170B TMEM203
TMEM234 TMEM255B TMEM260 TMEM38B TMEM63B TMPPE TMTC2 TNFRSF13B TNFRSF18 TNPO1 TNPO2 TNRC18 TNRC6A TNRC6B TNS1 TOB1 TOLLIP TOM1L2 TOMM22 TOMM40 TOP1 TOR2A TP53BP2 TP53I13 TPBG
TPI1 TPPP TRAFD1 TRAPPC3 TRIB1 TRIB3 TRIM11 TRIM14 TRIM41 TRIM68 TRIOBP TRMT61A TRNP1 TSC22D3 TSC22D4 TSKU TSLIG2 TSPAN14 TSPAN17 TTL TTLL4 TTYH2 TTYH3 TUBB6 TUBD1
TXLNA TXNDC16 TYK2 TYMS UAP1L1 UBAC2 UBE2B UBE2G2 UBE2H UBE2L6 UBE2R2 UBFD1 UBR3 UBR5 UBXN7 UFC1 UFM1 UNC13A UQCC4 USF2 USP12 USP22 USP32 USP36 USP46
USP5 VAMP3 VASH1 VAT1 VCP VDAC3 VPS13D VPS36 VPS37C VPS41 VSIR VTA1 VTI1B WDR26 WDR45B WDR6 WDR76 WDR77 WWC2 YOD1 YTHDF1 YWHAE YWHAG ZBED4 ZBED6
ZBTB10 ZBTB20 ZBTB34 ZBTB35 ZBTB40 ZC3H11A ZC3H12C ZC3H15 ZDHHC17 ZDHHC2 ZDHHC5 ZDHHC7 ZDHHC9 ZER1 ZFAND5 ZKSCAN1 ZKSCAN8 ZMAT2 ZMPSTE24 ZNF142 ZNF189 ZNF280B ZNF343 ZNF362 ZNF367
ZNF445 ZNF48 ZNF503 ZNF609 ZNF644 ZNF652 ZNF697 ZNF714 ZNF740 ZNF746 ZNF768 ZNF770 ZNF800 ZNF862 ZSWIM6

microRNA: hsa-miR-642a-5p
